Transcription factor: ATF7 (activating transcription factor 7)
Species: Homo sapiens
Database: ChEA3 tissue library, osteoblast
Content: genes co-expressed with the factor in samples of this tissue

Co-expressed genes (300):
WIPF2, WASF2, FBXO11, GPX8, SEC63, ALDH1L2, RPRD2, MARF1, HGSNAT, SOS1, TRMT13, DLGAP4, PTPN21, PRDM2, ZMYND11, PPP3CB, FOXJ2, JRKL, SKI, EIF4G3, ZBED3, FKTN, ZNF449, BACE1, MMGT1,
GPR107, NFE2L2, SYNJ1, WIPF1, VPS36, RHBDD1, THNSL1, ENTPD5, SEC24B, NCOA6, PPP2R5E, ARMCX2, WASF1, GPATCH8, PSAT1, CAMKK2, KMT5B, TMEM254, LATS1, PABPC4, USP48, FYRD1, UBQLN2, ATP6AP2, IKZF4,
RALGAPB, TMEM43, ZC3H7A, KDM1B, AIDA, CTD-2623N2.3, OTUD4, TSTD2, DSTNP1, ASNS, BICRAL, WASL, KIAA0232, PABIR1, MBTPS2, SGCB, GLT8D1, ATP11A, DCAF5, ZNF41, ARHGEF10, SIDT2, RAB14, ZNF146, CAMTA2,
SYPL1, DMTF1, PAFAH1B1, ARL2BP, CCNT2, NFE2L1, ZFP62, RIMKLB, ZNF248, PTPRA, TMEM167B, NAPEPLD, CEP290, ATRN, SIPA1L1, ZBED5, BMPR2, AMMECR1L, AC068279.3, TMX3, TCF7L2, MTF1, HEATR5A, WAC, NFIX,
UBXN4, XPOT, METTL4, LRRC8D, RP11-795F19.5, TFCP2, TOR1B, YY2, GORAB, CASTOR1, MT-CYB, ZNF25, CDC16, PREPL, MAP4K5, YAP1, ZNF10, NIPBL, AHCYL1, OGA, EXD2, PTP4A1, ITFG1, POGZ, LSM14A,
COG5, SEC24D, GALNT2, CLCC1, PLAGL1, KLHL27, MYSM1, PARVA, STK38, RBAK, TMEM168, UTP14C, KLHL20, CNTD1, ZFAND3, YTHDF3, ZNF404, ADNP, RAB6A, CRYGS, TMEM260, PJVK, PRR16, FAM120B, ZNF605,
TMEM131, ZNF137P, TIMP2, SAXO4, FAM8A1, KRAS, RAB2B, ZDHHC9, KLHDC10, FAR1, COPZ2, UBTD2, TAS2R5, TSSK4, GARS1, ERP44, KIF3A, AUTS2, CTTNBP2NL, AADAT, TMEM267, MASP2, BCL9, EHD2, SMG7,
ROCK1, MBD6, DESI2, MSANTD2, MMAA, AKAP11, ZNF577, FNBP1, RANBP9, CRIPAK, PIWIL4, JAZF1, ZNF655, IFNAR1, CCDC47, OCLM, HSPG2, NHSL2, ARL6IP5, CDC42BPB, ZNF827, TAF1, IPO8, KLF6, CCDC39,
WNK1, PDPK1, VAMP4, NCBP2, MARCHF6, GSPT2, ELMO2, FAM120A, R3HDM2, NSD3, ELMOD2, DPY19L3, LRP11, GLIS2, RP11-611L7.2, CLCN3, CCN2, CCT8P1, TGOLN2, SMC5, ELP1, DAG1, PAK2, PPP4R3B, TM9SF3,
RGPD6, WIZ, SLAIN2, RTN4, IKZF5, GIT2, MTPN, HNRNPA1P49, RP11-835E18.4, RBBP6, PAPSS1, TTC13, LPGAT1, C22orf23, ZNF182, RP11-114F3.5, RP4-635E18.9, TUBE1, AFAP1, UBE2Q1, KIF28P, UBP1, MORC2, FHIP2A, RAD17,
RNF103, FCF1P2, ZNF384, FBXL7, TTLL1, CXXC5, AMZ2P1, VPS26B, REEP5, ZFC3H1, NEMF, TJP1, NFATC1, LMBRD1, NEK1, FSTL1, ZSCAN21, MBLAC2, GLG1, NAP1L3, STIM2, ZFP69, CAPRIN2, RNF146, VKORC1L1,
CLIP1, PIGK, SOX6, PLEKHA1, STX2, CCDC80, CD164, PIAS3, CNTNAP1, ZMIZ1, RNF170, GOLIM4, SRSF11, ZFP28, ZNF34, COL1A1, FAN1, N4BP1, PRKAB2, PIGT, TEAD1, ZKSCAN8P1, DLX6, SSPN, MPHOSPH8
